Hypoplastic optic chiasm
Homo sapiens, Human Phenotype Ontology gene annotations

Developmental defect characterized by undergrowth of the optic chiasm.

Identifier: HP:0034311
Synonyms: Optic chiasm hypoplasia
Parent terms: is a Abnormal optic chiasm morphology

Genes with this phenotype in their diseases (7):
- ALDH1A3 (aldehyde dehydrogenase 1 family member A3): isolated microphthalmia 8 (OMIM:615113, 3/6)
- DIAPH1 (diaphanous related formin 1): Progressive microcephaly-seizures-cortical blindness-developmental delay syndrome (ORPHA:477814, occasional)
- OPA1 (OPA1 mitochondrial dynamin like GTPase): Behr syndrome (OMIM:210000, 1/4)
- OTX2 (orthodenticle homeobox 2): syndromic microphthalmia type 5 (OMIM:610125, 1/1)
- RBSN (rabenosyn, RAB effector): congenital myelofibrosis with anemia, neutropenia, developmental delay, and ocular abnormalities (OMIM:620939, 2/2)
- TBC1D32 (TBC1 domain family member 32): Alsahan-Harris syndrome (OMIM:621307, 1/1)
- TRAPPC12 (trafficking protein particle complex subunit 12): early-onset progressive encephalopathy-hearing loss-pons hypoplasia-brain atrophy syndrome (OMIM:617669, 2/3)
